Organism: Homo sapiens
Source: miEAA, NPInter mature

microRNAs (74):
- hsa-miR-100-5p
- hsa-miR-103a-2-5p
- hsa-miR-1252-5p
- hsa-miR-1267
- hsa-miR-1301-3p
- hsa-miR-1305
- hsa-miR-136-3p
- hsa-miR-137-3p
- hsa-miR-141-3p
- hsa-miR-148b-3p
- hsa-miR-15b-3p
- hsa-miR-15b-5p
- hsa-miR-16-1-3p
- hsa-miR-186-3p
- hsa-miR-194-5p
- hsa-miR-19a-3p
- hsa-miR-19b-1-5p
- hsa-miR-205-3p
- hsa-miR-2115-3p
- hsa-miR-218-1-3p
- hsa-miR-218-2-3p
- hsa-miR-23b-3p
- hsa-miR-296-3p
- hsa-miR-299-3p
- hsa-miR-302b-3p
- hsa-miR-302c-3p
- hsa-miR-302d-3p
- hsa-miR-302f
- hsa-miR-3143
- hsa-miR-3158-3p
- hsa-miR-3163
- hsa-miR-323b-3p
- hsa-miR-331-3p
- hsa-miR-33a-3p
- hsa-miR-33b-3p
- hsa-miR-340-3p
- hsa-miR-342-3p
- hsa-miR-367-3p
- hsa-miR-371a-3p
- hsa-miR-373-3p
- hsa-miR-374a-3p
- hsa-miR-378a-5p
- hsa-miR-4282
- hsa-miR-4283
- hsa-miR-4289
- hsa-miR-4307
- hsa-miR-4310
- hsa-miR-4317
- hsa-miR-450b-3p
- hsa-miR-452-3p
- hsa-miR-488-3p
- hsa-miR-498-5p
- hsa-miR-513a-3p
- hsa-miR-516a-3p
- hsa-miR-518a-3p
- hsa-miR-520a-3p
- hsa-miR-525-3p
- hsa-miR-527
- hsa-miR-542-3p
- hsa-miR-543
- hsa-miR-548n
- hsa-miR-584-5p
- hsa-miR-587
- hsa-miR-607
- hsa-miR-615-3p
- hsa-miR-616-3p
- hsa-miR-617
- hsa-miR-618
- hsa-miR-652-3p
- hsa-miR-659-3p
- hsa-miR-744-3p
- hsa-miR-759
- hsa-miR-873-5p
- hsa-miR-92a-1-5p

microRNA set: TCP1
